Laminin subunits (LAM)
Homo sapiens, HGNC gene groups

Laminins are major proteins in the basal lamina (one of the layers of the basement membrane), a protein network foundation for most cells and organs. The laminins are an important and biologically active part of the basal lamina, influencing cell differentiation, migration, and adhesion, as well as phenotype and survival. References: PMID:10842354.

Identifier: HGNC group 626

Members (12):
- LAMB1 (laminin subunit beta 1)
- LAMA3 (laminin subunit alpha 3)
- LAMC1 (laminin subunit gamma 1)
- LAMA2 (laminin subunit alpha 2)
- LAMC2 (laminin subunit gamma 2)
- LAMA5 (laminin subunit alpha 5)
- LAMA1 (laminin subunit alpha 1)
- LAMB4 (laminin subunit beta 4)
- LAMB2 (laminin subunit beta 2)
- LAMB3 (laminin subunit beta 3)
- LAMA4 (laminin subunit alpha 4)
- LAMC3 (laminin subunit gamma 3)
